Gene set: Thick Ventricular Wall MP:0002953
Species: Mus musculus
Database: Enrichr library MGI Mammalian Phenotype Level 4 2024
Set type: genes associated with a phenotype
Resource: http://www.informatics.jax.org/

Genes (71):
- Trip11 (thyroid hormone receptor interactor 11)
- Ap3m2 (adaptor-related protein complex 3, mu 2 subunit)
- Sgcg (sarcoglycan, gamma (dystrophin-associated glycoprotein))
- Pnmt (phenylethanolamine-N-methyltransferase)
- Taco1 (translational activator of mitochondrially encoded cytochrome c oxidase I)
- Dhx16 (DEAH-box helicase 16)
- Epas1 (endothelial PAS domain protein 1)
- Krt1 (keratin 1)
- Leprotl1 (leptin receptor overlapping transcript-like 1)
- Fcrl6 (Fc receptor-like 6)
- Tnnc1 (troponin C, cardiac/slow skeletal)
- Yipf5 (Yip1 domain family, member 5)
- Eftud2 (elongation factor Tu GTP binding domain containing 2)
- Dmd (dystrophin, muscular dystrophy)
- Zfp93 (zinc finger protein 93)
- Abl1 (Abl proto-oncogene 1, non-receptor tyrosine kinase)
- Cbl (Cbl proto-oncogene)
- Creld2 (cysteine-rich with EGF-like domains 2)
- Mybpc3 (myosin binding protein C, cardiac)
- Chd4 (chromodomain helicase DNA binding protein 4)
- Ptpn11 (protein tyrosine phosphatase, non-receptor type 11)
- Myh6 (myosin, heavy polypeptide 6, cardiac muscle, alpha)
- Bin1 (bridging integrator 1)
- Slc2a4 (solute carrier family 2 (facilitated glucose transporter), member 4)
- Igfbp3 (insulin-like growth factor binding protein 3)
- Ndufa6 (NADH:ubiquinone oxidoreductase subunit A6)
- Ttn (titin)
- Mpp3 (membrane protein, palmitoylated 3 (MAGUK p55 subfamily member 3))
- Tmem138 (transmembrane protein 138)
- Casq2 (calsequestrin 2)
- Lbx1 (ladybird homeobox 1)
- Prdm4 (PR domain containing 4)
- Ryr2 (ryanodine receptor 2, cardiac)
- Map3k12 (mitogen-activated protein kinase kinase kinase 12)
- Ascc1 (activating signal cointegrator 1 complex subunit 1)
- Hdac2 (histone deacetylase 2)
- Cav3 (caveolin 3)
- Pdgfa (platelet derived growth factor, alpha)
- Tonsl (tonsoku-like, DNA repair protein)
- Trabd2b (TraB domain containing 2B)
- Prpf8 (pre-mRNA processing factor 8)
- Mthfd2 (methylenetetrahydrofolate dehydrogenase (NAD+ dependent), methenyltetrahydrofolate cyclohydrolase)
- Erg (ETS transcription factor)
- Raf1 (Raf1 proto-oncogene, serine/threonine kinase)
- Slc2a12 (solute carrier family 2 (facilitated glucose transporter), member 12)
- Rxfp3 (relaxin family peptide receptor 3)
- Rit1 (Ras-like without CAAX 1)
- Cmya5 (cardiomyopathy associated 5)
- Adam17 (a disintegrin and metallopeptidase domain 17)
- Pepd (peptidase D)
- Spata24 (spermatogenesis associated 24)
- Fzd8 (frizzled class receptor 8)
- Smtn (smoothelin)
- Lsm1 (LSM1 homolog, mRNA degradation associated)
- Ucp1 (uncoupling protein 1 (mitochondrial, proton carrier))
- ATP5MF-PTCD1
- Gyg1 (glycogenin 1)
- Mir1a-2 (microRNA 1a-2)
- Scn5a (sodium channel, voltage-gated, type V, alpha)
- Epor (erythropoietin receptor)
- Memo1 (mediator of cell motility 1)
- Atp1a1 (ATPase, Na+/K+ transporting, alpha 1 polypeptide)
- Mdh1 (malate dehydrogenase 1, NAD (soluble))
- Tnni3 (troponin I, cardiac 3)
- Rnf41 (ring finger protein 41)
- Epo (erythropoietin)
- Alpk3 (alpha-kinase 3)
- Prdm15 (PR domain containing 15)
- Fat3 (FAT atypical cadherin 3)
- Hopx (HOP homeobox)
- Iqcb1 (IQ calmodulin-binding motif containing 1)
